microRNA: rno-miR-142-3p
Species: Rattus norvegicus
Database: miRDB v6.0
Method: targets predicted by MirTarget, scored from 50 to 100; a score above 80 is most likely real

Predicted targets, score 80 to 90 (43):
C9orf72, Phaf1, Fyco1, Hgs, Gnb2, Zfp217, Acsl4, Nap1l5, Eml5, Bach2, Sp4, Cask, Cat, Slc49a4, Oxct1, Tab2, Xkr6, Stx12, Akt1s1, Ptpn23, Sh2b1, Bod1, Pip4p1, Tmem33, Gfi1,
Mbd6, Tent4a, Fbxo3, Atp2a2, Nr3c1, Itga8, Ank3, Pgm1, Strn3, Tnks, Kdelr2, Pdxdc1, Llgl2, Atp8b1, Rock2, Tsen34, Cfl2, Morf4l2

Predicted targets, score 90 to 100 (16):
- Il6st (interleukin 6 cytokine family signal transducer)
- Inpp5a (inositol polyphosphate-5-phosphatase A)
- Golga1 (golgin A1)
- Fkbp1a (FKBP prolyl isomerase 1A)
- Tor1aip2 (torsin 1A interacting protein 2)
- S1pr3 (sphingosine-1-phosphate receptor 3)
- Rheb (Ras homolog, mTORC1 binding)
- Tmem59 (transmembrane protein 59)
- Ghr (growth hormone receptor)
- Lrrc1 (leucine rich repeat containing 1)
- Serinc1 (serine incorporator 1)
- Tgfbr1 (transforming growth factor, beta receptor 1)
- Osbp (oxysterol binding protein)
- Exoc2 (exocyst complex component 2)
- Lrrc61 (leucine rich repeat containing 61)
- Bmal1 (basic helix-loop-helix ARNT like 1)

Transcript models since retired from RefSeq, score 80 or more (1):
NM_001108175
